Relations of Homo sapiens CFAP52 in curated interaction databases, through Pathway Commons

CFAP52 interacts with ASMTL (IntAct/BioGRID) [PMID 28514442, 33961781]; BRCA2 (BioGRID/HPRD) [PMID 15967112]; CCT4 (BioGRID/HPRD) [PMID 15967112]; CCT6A (IntAct/BioGRID) [PMID 28514442]; CFTR (IntAct) [PMID 31324722]; CLTCL1 (IntAct/BioGRID) [PMID 28514442]; CRYZL1 (IntAct/BioGRID) [PMID 28514442, 33961781]; HSPA1A (HPRD) [PMID 15967112]; HSPA1B (HPRD) [PMID 15967112]; HSPA4 (BioGRID) [PMID 15967112]; HSPA8 (IntAct/BioGRID) [PMID 28514442]; NUDC (IntAct) [PMID 25036637]; NUDCD2 (IntAct) [PMID 25036637]; NUDCD3 (IntAct) [PMID 25036637]; STIP1 (IntAct/BioGRID) [PMID 28514442, 33961781]; TCP1 (BioGRID) [PMID 15967112].